Organism: Rattus norvegicus
Source: TISSUES (Jensen lab), knowledge channel; confidence from 1 to 5
Aspect: BrendaTissueOBO

Genes annotated directly (1):
- Cyba (cytochrome b-245 alpha chain): confidence 4, UniProtKB-RC

Term: coronary artery
Either of two arteries that arise one from the left and one from the right side of the aorta immediately above the semilunar valves and supply the tissues of the heart itself.
Identifier: BTO:0000290
Parent terms: is a artery
